# NONMMUG041210

Organism: Mus musculus
Source: miEAA, NPInter mature

microRNAs (2):
mmu-miR-28a-5p, mmu-miR-151-3p
